# Crushing sensation

Organism: Homo sapiens
Source: DisGeNET, all sources
Class: Sign or Symptom

Score below 0.1, mostly text-mined (10):
- CSF2 (colony stimulating factor 2)
- GAD2 (glutamate decarboxylase 2)
- IGF1 (insulin like growth factor 1)
- IL1B (interleukin 1 beta)
- IL1RN (interleukin 1 receptor antagonist)
- IL4 (interleukin 4)
- SERPINF2 (serpin family F member 2)
- PTN (pleiotrophin)
- TRI-AAT9-1 (tRNA-Ile (anticodon AAT) 9-1)
- SLC17A7 (solute carrier family 17 member 7)

UMLS: C1456399
